hydrolase activity, hydrolyzing O-glycosyl compounds
Homo sapiens, Harmonizome dataset GO Molecular Function Annotations 2023

Catalysis of the hydrolysis of any O-glycosyl bond. (Gene Ontology, GO_0004553)

Link: http://amigo.geneontology.org/amigo/term/GO:0004553
Set type: molecular function
Association: gene-molecular function associations from curated gene annotations
Measurement: association by literature curation

Genes (30):
- ABHD10 (abhydrolase domain containing 10, depalmitoylase)
- ACER1 (alkaline ceramidase 1)
- ACER2 (alkaline ceramidase 2)
- ACER3 (alkaline ceramidase 3)
- ADPRS (ADP-ribosylserine hydrolase)
- CHI3L1 (chitinase 3 like 1)
- CHI3L2 (chitinase 3 like 2)
- CHIA (chitinase acidic)
- CHIT1 (chitinase 1)
- CTBS (chitobiase)
- ENGASE (endo-beta-N-acetylglucosaminidase)
- GALC (galactosylceramidase)
- GBA1 (glucosylceramidase beta 1)
- GBA2 (glucosylceramidase beta 2)
- GBA3 (glucosylceramidase beta 3 (gene/pseudogene))
- GLA (galactosidase alpha)
- GUSB (glucuronidase beta)
- HEXD (hexosaminidase D)
- HPSE (heparanase)
- HPSE2 (heparanase 2 (inactive))
- HYAL2 (hyaluronidase 2)
- IDUA (alpha-L-iduronidase)
- LCT (lactase)
- MAN1A1 (mannosidase alpha class 1A member 1)
- MOGS (mannosyl-oligosaccharide glucosidase)
- NEU1 (neuraminidase 1)
- NEU3 (neuraminidase 3)
- OVGP1 (oviductal glycoprotein 1)
- PARG (poly(ADP-ribose) glycohydrolase)
- SPAM1 (sperm adhesion molecule 1)
